# negative regulation of mitotic cell cycle phase transition

Organism: Xenopus laevis
Source: Gene Ontology annotations
Aspect: biological process
Evidence codes: IEA electronic annotation; ISS sequence or structural similarity

Any process that stops, prevents or reduces the frequency, rate or extent of mitotic cell cycle phase transition.

Genes annotated directly (4):
- mad2l1.L (mitotic arrest deficient 2 like 1 L homeolog): acts upstream of or within, IEA
- zfp36l2.L (ZFP36 ring finger protein-like 2 L homeolog): acts upstream of or within, ISS
- mad2l1.S (mitotic arrest deficient 2 like 1 S homeolog): acts upstream of or within, IEA
- zfp36l2.S (ZFP36 ring finger protein-like 2 S homeolog): acts upstream of or within, ISS

Further genes annotated to more specific terms (44):
- wee2.L (WEE2 oocyte meiosis inhibiting kinase L homeolog)
- znf207.S (zinc finger protein 207 S homeolog)
- atm.L (ATM serine/threonine kinase L homeolog)
- dtl.L (denticleless E3 ubiquitin protein ligase homolog L homeolog)
- babam2.L (BRISC and BRCA1 A complex member 2 L homeolog)
- fbxo5.L (F-box protein 5 L homeolog)
- babam1.L (BRISC and BRCA1 A complex member 1 L homeolog)
- aurkb.L (aurora kinase B L homeolog)
- taok3.L (TAO kinase 3 L homeolog)
- bub1.L (BUB1 mitotic checkpoint serine/threonine kinase L homeolog)
- ccnd1.L (cyclin D1 L homeolog)
- pkmyt1.S (protein kinase, membrane associated tyrosine/threonine 1 S homeolog)
- ticrr.L (TOPBP1-interacting checkpoint and replication regulator L homeolog)
- zw10.L (zw10 kinetochore protein L homeolog)
- chmp4c.L (charged multivesicular body protein 4C L homeolog)
- fbxo5.S (F-box protein 5 S homeolog)
- prkdc.L (protein kinase, DNA-activated, catalytic subunit L homeolog)
- brcc3.L (BRCA1/BRCA2-containing complex subunit 3 L homeolog)
- abraxas1.S (abraxas 1, BRCA1 A complex subunit S homeolog)
- taok1.S (TAO kinase 1 S homeolog)
- spdl1.S (spindle apparatus coiled-coil protein 1 S homeolog)
- bub1b.L (BUB1B, mitotic checkpoint serine/threonine kinase L homeolog)
- prmt5.S (protein arginine methyltransferase 5 S homeolog)
- nabp2.L (nucleic acid binding protein 2 L homeolog)
- ticrr.S (TOPBP1-interacting checkpoint and replication regulator S homeolog)
- taok1.L (TAO kinase 1 L homeolog)
- aurkb.S (aurora kinase B S homeolog)
- spdl1.L (spindle apparatus coiled-coil protein 1 L homeolog)
- clspn.S (claspin S homeolog)
- taok2.L (TAO kinase 2 L homeolog)
- fbxo31.L (F-box protein 31 L homeolog)
- dtl.S (denticleless E3 ubiquitin protein ligase homolog S homeolog)
- plk1.S (polo like kinase 1 S homeolog)
- prmt2.L (protein arginine methyltransferase 2 L homeolog)
- nabp2.S (nucleic acid binding protein 2 S homeolog)
- tpr.S (translocated promoter region, nuclear basket protein S homeolog)
- zwilch.S (zwilch kinetochore protein S homeolog)
- donson.L (downstream neighbor of SON L homeolog)
- fbxo31.S (F-box protein 31 S homeolog)
- chfr.L (checkpoint with forkhead and ring finger domains, E3 ubiquitin protein ligase L homeolog)
- kntc1.L (kinetochore associated 1 L homeolog)
- chek1.S (checkpoint kinase 1 S homeolog)
- nbn.L (nibrin L homeolog)
- mad1l1.L (mitotic arrest deficient 1 like 1 L homeolog)

Identifier: GO:1901991
Synonyms: down regulation of mitotic cell cycle phase transition; down-regulation of mitotic cell cycle phase transition; downregulation of mitotic cell cycle phase transition
Parent terms: is a negative regulation of mitotic cell cycle; is a negative regulation of cell cycle phase transition; is a regulation of mitotic cell cycle phase transition
Regulates: negatively regulates mitotic cell cycle phase transition
Child terms with annotated genes: negative regulation of G2/M transition of mitotic cell cycle (26); negative regulation of mitotic metaphase/anaphase transition (13); negative regulation of G1/S transition of mitotic cell cycle (5)
